Organism: Pseudomonas aeruginosa PAO1
Source: Gene Ontology annotations
Aspect: molecular function
Evidence codes: EXP inferred from experiment; IBA biological aspect of ancestor; IEA electronic annotation

Genes annotated directly (2):
- gbuA (guanidinobutyrase): enables, IBA
- gpuA: enables, EXP PMID:21600989; IEA; IBA

GO term: guanidinopropionase activity
Catalysis of the reaction: 3-guanidinopropanoate + H2O = beta-alanine + urea.
Identifier: GO:0047972
Parent terms: is a hydrolase activity, acting on carbon-nitrogen (but not peptide) bonds, in linear amidines
